phosphoprotein phosphatase activity
Drosophila melanogaster, Gene Ontology annotations

Catalysis of the reaction: a phosphoprotein + H2O = a protein + phosphate. Together with protein kinases, these enzymes control the state of phosphorylation of cellular proteins and thereby provide an important mechanism for regulating cellular activity.

Identifier: GO:0004721
Synonyms: phosphoprotein phosphohydrolase activity; protein phosphatase activity
Parent terms: is a phosphatase activity; is a catalytic activity, acting on a protein
Child terms with annotated genes: protein serine/threonine phosphatase activity (54); protein tyrosine phosphatase activity (36); protein tyrosine/serine/threonine phosphatase activity (27); protein tyrosine/threonine phosphatase activity (2); transmembrane receptor protein phosphatase activity (7); MAP kinase phosphatase activity (5); protein arginine phosphatase activity (1); protein histidine phosphatase activity (4)
Aspect: molecular function
Evidence codes: IBA biological aspect of ancestor; IDA direct assay; IEA electronic annotation; IMP mutant phenotype; ISS sequence or structural similarity; NAS non-traceable author statement

Genes annotated directly (7):
- Mkp (MAP kinase-specific phosphatase): enables, IDA PMID:10903144
- Pten (Phosphatase and tensin homolog): enables, IMP PMID:10556061; IEA; ISS PMID:10617573
- hzg (herzog): enables, IMP (has input dah) PMID:31491385
- puc (puckered): enables, IDA PMID:9472024
- eya (eyes absent): enables, IMP PMID:22916150
- ssh (slingshot): enables, IDA PMID:11832213; IBA
- Pdp (Pyruvate dehydrogenase phosphatase): enables, IDA PMID:16510868

Genes annotated directly: enables, IEA (12):
- CG6051 (uncharacterized protein)
- Ssu72 (Ssu72 CTD phosphatase)
- Argp (Arginine phosphatase)
- CG3632 (uncharacterized protein)
- CG14297 (uncharacterized protein)
- alph (alphabet)
- Nil (Nilkantha)
- rdgC (retinal degeneration C)
- PTPMT1 (Protein tyrosine phosphatase, mitochondrial 1)
- Ublcp1 (Ubiquitin-like domain-containing C-terminal domain phosphatase 1)
- Fcp1 (TFIIF-interacting CTD phosphatase)
- flw (flapwing)

Genes annotated directly: enables, ISS (7):
- mtm (myotubularin)
- CG17746 (uncharacterized protein)
- Dd (Dullard)
- CG15035 (uncharacterized protein)
- CG17598 (uncharacterized protein)
- Ppm1 (Ppm1)
- fig (fos intronic gene)

Complexes and other annotated entities (1):
- STRIPAK complex: enables, NAS PMID:20797625

Further genes annotated to more specific terms (61):
PpD6, Ptp10D, Pp1-13C, stg, Mtmr6, ocn, PpV, CG10376, Ptpmeg, Ptp52F, mts, PpD3, CG34183, Pgam5, CG7115, PpY-55A, Mppe, PpD5, primo-1, Pp1-Y2, janA, MKP-4, Pgam5-2, Phlpp, janB,
Pp1alpha-96A, Lar, PTP-ER, CG13197, EDTP, Pp1-87B, Mkp3, Ptp99A, PRL-1, Cdc14, PpN58A, Pp4-19C, CG12078, CG8584, twe, CanA1, CG11597, Ptp4E, CG18662, CG10089, CanA-14F, Pp2C1, Ptpmeg2, CG10417, Ptp69D,
Pp2B-14D, mRNA-cap, Ptp61F, Pp1-Y1, CG12091, primo-2, CG7378, csw, CG42327, CG9801, CG15528
